Organism: Drosophila melanogaster
Source: Gene Ontology annotations
Aspect: biological process
Evidence codes: IBA biological aspect of ancestor; ISS sequence or structural similarity

Genes annotated directly (2):
- mIF2: involved in, IBA
- mIF3: involved in, ISS; IBA; ISS PMID:12095986

GO term: mitochondrial translational initiation
The process preceding formation of the peptide bond between the first two amino acids of a protein in a mitochondrion. This includes the formation of a complex of the ribosome, mRNA, and an initiation complex that contains the first aminoacyl-tRNA.
Identifier: GO:0070124
Synonyms: mitochondrial translation initiation
Parent terms: is a translational initiation; part of mitochondrial translation
